WAY-334805
Homo sapiens, Probes & Drugs

Targets (7):
- FFP: biochemical pActivity 4.05
- LMNA (lamin A/C): biochemical pActivity 4.95
- FTL (ferritin light chain): biochemical pActivity 4.85
- TP53 (tumor protein p53): biochemical pActivity 4.6
- RORC (RAR related orphan receptor C): biochemical pActivity 4.62
- PKM (pyruvate kinase M1/2): biochemical pActivity 4.45
- MAPT (microtubule associated protein tau): biochemical pActivity 4.97
